Transcription factor: ZNF132 (zinc finger protein 132)
Species: Homo sapiens
Database: ChEA3, GTEx co-expression library
Content: the 300 genes whose expression follows the factor's most closely across GTEx samples

Co-expressed genes (300):
ZNF772, ZNF594, ZBED8L, ZNF879, ZNF585A, ANKRD26, ZIK1, TUBGCP4, ZNF283, ZNF112, ZNF527, ZNF614, ZNF549, ZNF221, ZNF547, ZFP37, ARL14EP, ZKSCAN8P1, TIGD7, RPAP2, DROSHA, ZNF790, ZNF551, ZNF780B, ZNF585B,
GIN1, ZNF605, ZNF542P, ZNF175, FERRY3, ZNF197, BIVM, JRK, ZNF225, ZNF582, ZSCAN20, ICE1, VN1R1, MTNAP1, ZNF285, ZNF420, BCDIN3D-AS1, ZNF253, ZFP82, FAM218A, ZSCAN30, ZKSCAN7, GPATCH8, ZNF510, PEX12,
SENP8, FOCAD, ZSCAN23, ZFP30, ZNF181, C17orf75, TOGARAM1, ZNF583, ZNF518B, FAN1, YAE1, KIAA1586, PUS7L, POLR3A, MSANTD4, TP53BP1, ZKSCAN5, MAP10, ZNF569, DNAAF10, UBFD1, ZNF337-AS1, USP22, OSGEPL1, TRIM32,
ZNF843, PTCD2, IRAK1BP1, HEATR6, ZNF502, ZNF286A, ZNF382, SPIN3, MPHOSPH9, ZNF607, ZNF337, ZNF32-AS2, IFT46, ZNF528, ZKSCAN2, ZNF214, ZNF17, GSPT2, WDCP, ZNF404, ZNF37A, ORC3, ZNF776, MAPDA, ZNF623,
GLMN, NKAPD1, ERCC4, C10orf88, ZNF454, TRIM68, ZNF239, PCDHGA1, ZNF671, STAM-DT, ZBED8, ZNF555, LINC00471, LINC02693, LINC00662, LARS1, CNOT7, UQCC1, MIR4453HG, PTCD3, ZNF491, MTRFR, DRC4, ZNF418, HERC2,
MGA, ZNF461, NEK9, ZNF501, C3orf18, GNPDA2, GTPBP10, ZNF419, METTL15, TAS2R19, MRPL50, ZNF302, TSEN2, EIF2AK4, TRMT61B, THAP1, MLH1, CUL7, GFM2, EMC1, ZNF320, TEFM, LYSMD1, ZNF45, PARS2,
MTERF3, TRMT5, AASDH, BAZ1B, FAM50B, NBAS, ZSCAN26, PHC1, SART3, TSLIG3A, SUCLG2-DT, THEM4, CASP8AP2, ZNF599, CAPS2, ZNF354C, MCM3AP-AS1, ZMYM4, PAXIP1, TBC1D19, ZNF568, NUDT6, PCNX4, ZSCAN12, ZNF606,
PCDHGA7, TAS2R4, KRABD2, ZNF793, ZNF576, ZNF567, ZDBF2, DAZAP2, RPRD2, PCDHGB8P, ZNF248, DENND5B, ZBTB41, USP45, ZNF596, SNHG21, PCDHGA6, GOPC, ZNF566, CFL1P1, ZNF785, RBFADN, MBD5, POLR3F, DNAJC9-AS1,
RPGRIP1L, DCLRE1A, KRIT1, OBI1, ZNF709, TUBA8, POLR1G, RAD1, ZNF287, DYNC1H1, TAF6, DPH5, IQCC, MRS2, TRMT1L, ZNF625, TTC4, C5orf63, CLHC1, CCDC66, TMEM184C, ASNSD1, NAE1, CCDC127, SMARCAD1,
SYT14, EARS2, MKRN2, ZNF84, RAD50, LINC00665, PPP5C, LRRC74BNL, HUWE1, POMK, PYGO1, LCMT2, OR10AD1, ZNF233, MISO1, ZNF334, ZFP3, PMS1, ZNF544, NME7, THAP6, RBM12B, LINC01719, NBEA, PGBD4,
GDNF-AS1, DNAJC24, ELP2, ZNF41, ZNF286B, ZSCAN21, TSTD2, CLASP1, UBE3B, DPF3, GEMIN6, TNRC6A, CENPBD1P, MTX3, ZNF573, WDR12, SLC2A11, TMCC1-DT, SIRT4, IFTAP, INTS2, ZNF268, RIOK2, CLOCK, POLR1A,
SHQ1, ZC3HC1, ZNF485, ZNF23, NCBP1, GEMIN2, GNB3, DNAJC28, EPM2AIP1, C19orf44, ZNF565, MRPS31, CEP295, PCDHGA11, PCID2, RPP14, ACVR2B, ZNF626, ZC3H8, KLHL3, TIMM22, ZNF75A, MORN1, ZNF157, ZNF30
